# RZZ complex

Organism: Dictyostelium discoideum
Source: Gene Ontology annotations
Aspect: cellular component
Evidence codes: IBA biological aspect of ancestor

A kinetochore component required for both meiotic and mitotic spindle assembly checkpoints.

Genes annotated directly (1):
- DDB_G0270150 (centrosomal protein 103 kDa): part of, IBA

Identifier: GO:1990423
Synonyms: Rod-Zwilch-Zw10 complex
Parent terms: is a protein-containing complex; part of kinetochore
